# trichorhinophalangeal syndrome, type III

Organism: Homo sapiens
Source: GenCC gene-disease validity submissions

Genes (1):
- TRPS1 (transcriptional repressor GATA binding 1): strong (autosomal dominant, Labcorp Genetics (formerly Invitae)) PMID:11112658; strong (autosomal dominant, PanelApp Australia) PMID:10615131 PMID:11112658

Identifier: MONDO:0008597
